PIK3C2A (Homo sapiens): relations recorded in curated interaction databases

PIK3C2A interacts with ABI2 (DIP) [PMID 24357318]; ACTB (IntAct/BioGRID) [PMID 26496610]; ACTN4 (BioGRID) [PMID 35271311]; AHCY (IntAct) [PMID 28877994]; AKAP1 (BioGRID) [PMID 34079125]; AKR1C2 (BioGRID) [PMID 35271311]; ALDH1A1 (BioGRID) [PMID 35271311]; AMOT (IntAct/BioGRID) [PMID 23414517]; ANAPC2 (BioGRID) [PMID 34079125]; ANKFY1 (IntAct/BioGRID) [PMID 20562859]; ANLN (IntAct/BioGRID) [PMID 26496610]; AP2B1 (BioGRID) [PMID 34079125]; ARHGAP18 (BioGRID) [PMID 35271311]; ARRB1 (IntAct/BioGRID) [PMID 17620599]; ARRB2 (IntAct/BioGRID) [PMID 17620599]; ARX (IntAct/BioGRID) [PMID 26496610]; ATG16L1 (BioGRID) [PMID 37689310]; ATG7 (IntAct/BioGRID) [PMID 20562859]; ATG9A (BioGRID) [PMID 34369648]; ATP2A2 (DIP) [PMID 24357318]; BACE2 (BioGRID) [PMID 33961781]; BAG2 (BioGRID) [PMID 33961781]; BMI1 (IntAct) [PMID 34316702]; BRK1 (DIP) [PMID 24357318]; C10orf88 (BioGRID) [PMID 33961781].
PIK3C2A interacts with C6orf141 (IntAct/BioGRID) [PMID 28514442, 33961781]; CAPN2 (BioGRID) [PMID 33961781]; CAPZA2 (IntAct/BioGRID) [PMID 26496610]; CAPZB (BioGRID) [PMID 35271311]; CCNJL (IntAct/BioGRID) [PMID 26186194, 28514442, 33961781]; CDC16 (IntAct/BioGRID) [PMID 28514442, 33961781]; CDC42 (BioGRID) [PMID 31871319]; CDIPT (DIP) [PMID 24357318]; CFAP184 (BioGRID) [PMID 33961781]; CFTR (IntAct) [PMID 36012204]; CLINT1 (IntAct/BioGRID) [PMID 28514442, 33961781]; CLTA (BioGRID) [PMID 26344197, 34079125, 35271311]; CLTB (IntAct/BioGRID) [PMID 26496610, 34079125, 35271311]; CLTC (IntAct/BioGRID) [PMID 26496610]; CNOT9 (BioGRID) [PMID 29395067]; COPS5 (BioGRID) [PMID 31950832]; CRYL1 (IntAct/BioGRID) [PMID 28514442, 33961781]; CTTN (IntAct) [PMID 28877994]; CXCL16 (BioGRID) [PMID 33961781]; CYFIP1 (DIP) [PMID 24357318]; DBN1 (IntAct/BioGRID) [PMID 26496610]; DHFR2 (BioGRID) [PMID 34079125]; DNAJA2 (BioGRID) [PMID 33957083]; DNAJC6 (BioGRID) [PMID 33961781]; DNAJC7 (BioGRID) [PMID 33957083].
PIK3C2A interacts with DST (DIP) [PMID 24357318]; DUSP16 (BioGRID) [PMID 33961781]; DUSP21 (BioGRID) [PMID 33961781]; EEF1AKMT2 (BioGRID) [PMID 33961781]; EEF1AKMT3 (BioGRID) [PMID 33961781]; EGFR (IntAct/HPRD) [PMID 10805725]; EGLN3 (BioGRID) [PMID 26972000]; EIF3A (BioGRID) [PMID 20562859]; EIF5A2 (BioGRID) [PMID 33961781]; ENTREP1 (IntAct) [PMID 34927784]; ERBB2 (IntAct/HPRD) [PMID 10805725]; ESR1 (IntAct/BioGRID) [PMID 31527615]; ESR2 (BioGRID) [PMID 29509190]; FAM120C (BioGRID) [PMID 29395067]; FAM136A (IntAct/BioGRID) [PMID 28514442, 33961781]; FBXW11 (BioGRID) [PMID 25515538]; FKBP4 (IntAct/BioGRID) [PMID 20562859]; FKBP5 (BioGRID) [PMID 35271311]; FLNA (IntAct/BioGRID) [PMID 26496610]; GAK (IntAct/BioGRID) [PMID 26496610]; GPR182 (BioGRID) [PMID 33961781]; GTPBP1 (BioGRID) [PMID 29395067]; GTSE1 (IntAct/BioGRID) [PMID 26496610]; GUSBP5 (BioGRID) [PMID 33961781]; HAVCR2 (IntAct/BioGRID) [PMID 28514442, 33961781].
PIK3C2A interacts with HNRNPA2B1 (BioGRID) [PMID 35271311]; HNRNPCL2 (BioGRID) [PMID 33961781]; HSPA8 (BioGRID) [PMID 27684187, 32687490]; IQGAP1 (IntAct/BioGRID) [PMID 26496610]; KIF14 (BioGRID) [PMID 31586073]; KIF20A (BioGRID) [PMID 31586073]; KRT18 (DIP) [PMID 24357318]; KRT19 (DIP) [PMID 24357318]; KRT8 (DIP) [PMID 24357318]; LAMTOR1 (BioGRID) [PMID 34079125]; LCP1 (DIP) [PMID 24357318]; LGALS3BP (BioGRID) [PMID 33961781]; LGR4 (BioGRID) [PMID 24639526]; LIMA1 (IntAct/DIP/BioGRID) [PMID 24357318, 26496610]; LRCH1 (BioGRID) [PMID 33961781]; LYPD4 (BioGRID) [PMID 33961781]; LZTS2 (BioGRID) [PMID 29395067]; MAGEA9 (BioGRID) [PMID 33961781]; MAGEA9B (BioGRID) [PMID 33961781]; MAGED2 (BioGRID) [PMID 23443559]; MAP1LC3A (IntAct/BioGRID) [PMID 20562859, 24067654]; MAP7D2 (BioGRID) [PMID 33961781]; MLH1 (BioGRID) [PMID 17148452]; MYC (BioGRID) [PMID 29467282]; MYH9 (IntAct/BioGRID) [PMID 26496610].
PIK3C2A interacts with MYO10 (BioGRID) [PMID 36861887]; MYO18A (IntAct/DIP/BioGRID) [PMID 24357318, 26496610]; MYO19 (IntAct/BioGRID) [PMID 26496610]; MYO6 (BioGRID) [PMID 26950368]; NAPA (IntAct) [PMID 28877994]; NAPG (IntAct) [PMID 28877994]; NCAPH2 (IntAct/BioGRID) [PMID 28514442, 33961781]; NCKAP1 (DIP) [PMID 24357318]; NHSL1 (DIP) [PMID 24357318]; NINL (IntAct/BioGRID) [PMID 26638075]; NQO1 (BioGRID) [PMID 35271311]; NTRK1 (BioGRID) [PMID 25921289]; NUP155 (BioGRID) [PMID 34079125]; NUP35 (BioGRID) [PMID 32344865]; NUPR1 (BioGRID) [PMID 32780723]; OASL (BioGRID) [PMID 33961781]; OCRL (IntAct) [PMID 25107275]; P2RY6 (IntAct/BioGRID) [PMID 30833792]; PA2G4 (IntAct/BioGRID) [PMID 20562859]; PFN1 (BioGRID) [PMID 35271311]; PGK1 (IntAct/BioGRID) [PMID 20562859]; PHGDH (IntAct) [PMID 28877994]; PICALM (IntAct/BioGRID) [PMID 26496610, 28514442, 33961781]; PILRA (BioGRID) [PMID 33961781]; PLEKHA4 (BioGRID) [PMID 31091453].
PIK3C2A interacts with PLEKHA7 (IntAct) [PMID 28877994]; PMS1 (BioGRID) [PMID 17148452]; PMS2 (BioGRID) [PMID 17148452]; POGZ (BioGRID) [PMID 33961781]; POLR2K (BioGRID) [PMID 35271311]; POLR3B (BioGRID) [PMID 35271311]; PPP1CB (IntAct/BioGRID) [PMID 26496610]; PPP4R1L (BioGRID) [PMID 33961781]; PRKN (BioGRID) [PMID 35509820]; PTGES3 (BioGRID) [PMID 33961781]; PTPN23 (BioGRID) [PMID 34761192]; PXN (IntAct/BioGRID) [PMID 31980649]; QPRT (IntAct/BioGRID) [PMID 26186194, 28514442, 33961781]; RAC2 (BioGRID) [PMID 31871319]; RAF1 (BioGRID) [PMID 36244648]; RBM47 (BioGRID) [PMID 29395067, 33961781]; RHOA (BioGRID) [PMID 31871319]; RHOBTB1 (BioGRID) [PMID 31871319]; RHOD (BioGRID) [PMID 31871319]; RHOF (BioGRID) [PMID 31871319]; RHOU (BioGRID) [PMID 31871319]; RHOV (BioGRID) [PMID 31871319]; RIGI (BioGRID) [PMID 32513696]; RMDN3 (BioGRID) [PMID 32877691]; RND2 (BioGRID) [PMID 31871319].
PIK3C2A interacts with RPLP0 (BioGRID) [PMID 26344197]; RPN1 (IntAct) [PMID 28877994]; RPRD1B (IntAct) [PMID 28877994]; RPSA (IntAct) [PMID 28877994]; RRBP1 (IntAct) [PMID 28877994]; RSPRY1 (IntAct) [PMID 28877994]; SAFB (IntAct) [PMID 28877994]; SAMD4B (BioGRID) [PMID 29395067]; SDC4 (IntAct) [PMID 28877994]; SEC13 (IntAct) [PMID 28877994]; SEC16A (IntAct/BioGRID) [PMID 26496610]; SEC23A (IntAct/BioGRID) [PMID 28877994, 33961781]; SEC23B (IntAct) [PMID 28877994]; SEC24C (IntAct) [PMID 28877994]; SEH1L (IntAct) [PMID 28877994]; SEMA7A (IntAct) [PMID 28877994]; SEPHS1 (IntAct) [PMID 28877994]; SEPTIN2 (IntAct) [PMID 28877994]; SEPTIN7 (IntAct) [PMID 28877994]; SERPINH1 (IntAct) [PMID 28877994]; SET (IntAct) [PMID 28877994]; SETD1A (IntAct) [PMID 28877994]; SF1 (IntAct) [PMID 28877994]; SFN (IntAct/BioGRID) [PMID 36931259]; SFPQ (IntAct) [PMID 28877994].
PIK3C2A interacts with SGF29 (IntAct) [PMID 28877994]; SGTA (IntAct) [PMID 28877994]; SH3GL1 (IntAct) [PMID 28877994]; SH3KBP1 (IntAct) [PMID 28877994]; SHKBP1 (IntAct) [PMID 28877994]; SIPA1L3 (IntAct) [PMID 28877994]; SLBP (IntAct) [PMID 28877994]; SLC25A41 (BioGRID) [PMID 26186194]; SLC7A6 (BioGRID) [PMID 35271311]; SMAP2 (BioGRID) [PMID 29395067]; SMN1 (IntAct) [PMID 28877994]; SMN2 (IntAct) [PMID 28877994]; SMTN (IntAct) [PMID 28877994]; SNAPC4 (BioGRID) [PMID 33961781]; SNRNP70 (IntAct) [PMID 28877994]; SNW1 (IntAct) [PMID 28877994]; SNX9 (IntAct) [PMID 28877994]; SORBS1 (IntAct) [PMID 28877994]; SORBS2 (IntAct) [PMID 28877994]; SPINT1 (IntAct) [PMID 28877994]; SPTAN1 (IntAct) [PMID 28877994]; SPTBN1 (IntAct) [PMID 28877994]; SQSTM1 (IntAct) [PMID 28877994]; SRC (IntAct) [PMID 28877994]; SRRM2 (IntAct) [PMID 28877994].
PIK3C2A interacts with SRRT (IntAct) [PMID 28877994]; SSR1 (IntAct) [PMID 28877994]; STAMBP (IntAct/BioGRID) [PMID 19615732, 26186194, 28514442, 33961781]; STAMBPL1 (IntAct/BioGRID) [PMID 28514442, 33961781]; STAU1 (BioGRID) [PMID 36232890]; STK24 (BioGRID) [PMID 35271311]; STOML2 (IntAct) [PMID 28877994]; STON2 (IntAct) [PMID 28877994]; STX6 (BioGRID) [PMID 34079125]; SYNE3 (BioGRID) [PMID 34079125]; SYNPO (IntAct/BioGRID) [PMID 26496610]; TARS1 (IntAct/BioGRID) [PMID 20562859]; TDRD3 (BioGRID) [PMID 29395067]; THBS3 (BioGRID) [PMID 26186194]; TIMM50 (DIP) [PMID 24357318]; TIPARP (BioGRID) [PMID 35439318]; TKT (BioGRID) [PMID 20562859]; TMEM74 (BioGRID) [PMID 33961781]; TMSB10 (BioGRID) [PMID 35271311]; TOMM20 (IntAct/BioGRID) [PMID 29568061]; TRIM25 (BioGRID) [PMID 29117863]; TRIM27 (BioGRID) [PMID 22128329]; TRIM28 (BioGRID) [PMID 35271311]; TRIM37 (BioGRID) [PMID 32908313]; TRIM67 (BioGRID) [PMID 36215168].
PIK3C2A interacts with UBAP2L (BioGRID) [PMID 29395067]; VIM (BioGRID) [PMID 34079125]; VIRMA (BioGRID) [PMID 29507755]; WASF1 (DIP) [PMID 24357318]; WASF2 (DIP) [PMID 24357318]; WASF3 (DIP) [PMID 24357318]; WNK3 (IntAct/BioGRID) [PMID 32707033]; YTHDF3 (BioGRID) [PMID 29395067]; YWHAB (IntAct/BioGRID) [PMID 24255178, 28514442, 33961781, 35271311, 36931259]; YWHAE (IntAct/BioGRID) [PMID 35271311, 36931259]; YWHAG (IntAct/BioGRID) [PMID 35271311, 36931259]; YWHAH (IntAct/BioGRID) [PMID 33961781, 36931259]; YWHAQ (IntAct/BioGRID) [PMID 36931259]; YWHAZ (IntAct/BioGRID) [PMID 35271311, 36931259]; ZDHHC5 (IntAct) [PMID 31402609].
PIK3C2A is in a complex with EGFR (CORUM) [PMID 10805725]; ERBB2 (CORUM) [PMID 10805725]; PIK3C2B (CORUM) [PMID 10805725].